GO term: positive regulation of protein catabolic process
Species: Rattus norvegicus
Database: Gene Ontology annotations
Description: Any process that activates or increases the frequency, rate or extent of the chemical reactions and pathways resulting in the breakdown of a protein by the destruction of the native, active configuration, with or without the hydrolysis of peptide bonds.
Identifier: GO:0045732
Synonyms: positive regulation of cellular protein breakdown; positive regulation of cellular protein catabolic process; positive regulation of cellular protein catabolism; positive regulation of cellular protein degradation; positive regulation of protein breakdown; positive regulation of protein catabolism
Parent terms: is a positive regulation of catabolic process; is a regulation of protein catabolic process; is a positive regulation of protein metabolic process
Regulates: positively regulates protein catabolic process
Child terms with annotated genes: positive regulation of low-density lipoprotein particle receptor catabolic process (3); positive regulation of membrane protein ectodomain proteolysis (15); positive regulation of proteasomal protein catabolic process (111); positive regulation of protein catabolic process in the vacuole (6); positive regulation of chaperone-mediated autophagy (1); positive regulation of ubiquitin-dependent protein catabolic process (102)
Aspect: biological process
Evidence codes: IBA biological aspect of ancestor; IDA direct assay; IEA electronic annotation; IMP mutant phenotype; ISO sequence orthology; ISS sequence or structural similarity

Genes annotated directly (18):
- Asb5 (ankyrin repeat and SOCS box-containing 5): involved in, IBA
- Atg4b (autophagy related 4B, cysteine peptidase): involved in, IMP PMID:16874114
- Ctsc (cathepsin C): involved in, IDA PMID:18307834
- Dact1 (dishevelled-binding antagonist of beta-catenin 1): acts upstream of or within, ISO | involved in, ISO
- Fbxo11 (F-box protein 11): involved in, IMP PMID:32988261
- Gja1 (gap junction protein, alpha 1): involved in, IDA PMID:12952975
- Gpc3 (glypican 3): acts upstream of or within, ISO | involved in, ISS
- Gsk3b (glycogen synthase kinase 3 beta): involved in, IMP PMID:17686886
- Mapk15 (mitogen-activated protein kinase 15): involved in, IMP PMID:12917323
- Nedd4l (NEDD4 like E3 ubiquitin protein ligase): involved in, IMP PMID:18174164
- Oaz1 (ornithine decarboxylase antizyme 1): involved in, ISS; IEA; ISO
- Rgn (regucalcin): involved in, IDA PMID:1513338
- Rhbdd1 (rhomboid domain containing 1): involved in, ISO; ISS PMID:18953687; ISS PMID:22624035
- Snx1 (sorting nexin 1): involved in, IMP PMID:11110793
- Tnfaip3 (TNF alpha induced protein 3): acts upstream of or within, ISO | involved in, IEA; ISO
- Trim32 (tripartite motif-containing 32): acts upstream of or within, ISO | involved in, ISS; ISO
- Ubr3 (ubiquitin protein ligase E3 component n-recognin 3): involved in, IMP PMID:32988261
- Vip (vasoactive intestinal peptide): involved in, IDA PMID:9603988; IEA; ISO

Genes annotated directly: acts upstream of or within, ISO (20):
Apc Asb11 Asb9 Cblb Cdkn1b Cul4b Fbxl5 Gga1 Gga3 Hamp Ier3 Itch Lpcat1 Ndfip1 Nedd4 Rhbdd3 Sox9 Tiparp Tnfsf12 Wnt5a

Genes annotated directly: involved in, ISS; ISO (4):
Foxo1, Csnk2a1, Dab2ip, Atg7

Genes annotated directly: involved in, ISO (28):
- Atp5if1 (ATP synthase inhibitory factor subunit 1)
- Axin1 (axin 1)
- C4bpa (complement component 4 binding protein, alpha)
- C4bpb (complement component 4 binding protein, beta)
- Crebrf (CREB3 regulatory factor)
- Cul4a (cullin 4A)
- Dcaf1 (DDB1 and CUL4 associated factor 1)
- Ddb1 (damage-specific DNA binding protein 1)
- Egln2 (egl-9 family hypoxia-inducible factor 2)
- Ezr (ezrin)
- Faf1 (Fas associated factor 1)
- Hspa5 (heat shock protein family A (Hsp70) member 5)
- Msn (moesin)
- Ndufa13 (NADH:ubiquinone oxidoreductase subunit A13)
- Nsf (N-ethylmaleimide sensitive factor, vesicle fusing ATPase)
- Plk2 (polo-like kinase 2)
- Ppp2r3a (protein phosphatase 2, regulatory subunit B'', alpha)
- Rab7a (RAB7A, member RAS oncogene family)
- Rbx1 (ring-box 1)
- Rilp (Rab interacting lysosomal protein)
- Sec22b (SEC22 homolog B, vesicle trafficking protein)
- Sgsm3 (small G protein signaling modulator 3)
- Stx5 (syntaxin 5)
- Ubxn2a (UBX domain protein 2A)
- Ufl1 (Ufm1-specific ligase 1)
- Vgll4 (vestigial-like family member 4)
- Vps11 (VPS11 core subunit of CORVET and HOPS complexes)
- Vps35 (VPS35 retromer complex component)

Genes annotated directly: involved in, IEA; ISO (15):
Tnf, Mylip, Dtl, Sorl1, Sox17, Rnf41, Rdx, Hsp90aa1, Ddrgk1, Amer1, Oaz2, Oaz3, Vps28, Snf8, Vcp

Further genes annotated to more specific terms (139):
Tmem259, Ifng, Klhl40, Atxn3, Rnft1, Nkd2, Pacsin3, Gsk3a, Nub1, Bcap29, Gabarap, Adra2a, Ptk2, Rgma, Apoe, Plk3, Plk1, Sh3rf2, Sumo2, Traf7, Gba1, Ecscr, Lrrk2, Cop1, Lrp1,
Dvl1, Bcap31, Dda1, Rnf180, Set, Bag6, Nupr1, L3mbtl3, Zer1, Smurf1, Cd81, Adam9, App, Hspbp1, Prickle1, Rnf185, Bag2, Trib1, Chfr, Sgta, Tf, Ube2v2, Fbxw8, Sirt1, Dnajb2,
Dab2, Aurka, Ccdc6, Sumo1, Sirt6, Tmem67, Mapk8, Psen1, Bbs7, Il1b, Cdk1, Ubqln1, Socs5, Akt1, Trim67, Rack1, Mtor, Fzr1, Adam8, Ptk2b, Axin2, Pabir1, Ldlr, Cav1, Gclc,
Egf, Sik2, Xbp1, Cdc20, Snx33, Mdm2, Taf1, Hspa1b, Neurl3, Tnfrsf1b, Ubqln2, Disc1, Snx9, Pcsk9, Rad23a, Usp13, Hspa1a, Agtpbp1, Paqr3, Osbpl7, Trem2, Agbl4, Trib2, Mapk9, Trib3,
Csnk1a1, Rnf139, Lrp2, Il33, Rchy1, Herpud1, Zfand2a, Tgfb1i1, Fbxw7, Zyg11b, Marchf2, Cbfa2t3, Ppef1, Tmtc3, Csnk1e, Csnk1d, Prkn, Stub1, Fmr1, Pten, Psmd10, Setsip, Fbxo22, Rnf40, Nop53,
Psen2, Abca2, Ccdc22, Usp5, Rnft2, Nrdc, Clu, Sirt2, Det1, Sh3d19, Pias1, Kcne2, Laptm5, Tmx1
